# PMC4810089 F3

Organism: Homo sapiens
Source: Enrichr library PFOCR Pathways 2023
Set type: genes read from a pathway figure of a published paper
Resource: https://pfocr.wikipathways.org/

Genes (23):
- CDK4 (cyclin dependent kinase 4)
- CDK6 (cyclin dependent kinase 6)
- CEBPB (CCAAT enhancer binding protein beta)
- CSK (C-terminal Src kinase)
- DCK (deoxycytidine kinase)
- EIF4E (eukaryotic translation initiation factor 4E)
- ELK1 (ETS transcription factor ELK1)
- FOS (Fos proto-oncogene, AP-1 transcription factor subunit)
- FYN (FYN proto-oncogene, Src family tyrosine kinase)
- GRB10 (growth factor receptor bound protein 10)
- GRB2 (growth factor receptor bound protein 2)
- JUN (Jun proto-oncogene, AP-1 transcription factor subunit)
- KRAS (KRas proto-oncogene, GTPase)
- KSR1 (kinase suppressor of ras 1)
- MAP2K1 (mitogen-activated protein kinase kinase 1)
- MTOR (mechanistic target of rapamycin kinase)
- MYC (MYC proto-oncogene, bHLH transcription factor)
- PTEN (phosphatase and tensin homolog)
- PTK2 (protein tyrosine kinase 2)
- RGS10 (regulator of G protein signaling 10)
- SP1 (Sp1 transcription factor)
- SRC (SRC proto-oncogene, non-receptor tyrosine kinase)
- WEE1 (WEE1 G2 checkpoint kinase)

Study: PMC4810089
